# RNA polymerase II core promoter sequence-specific DNA binding

Organism: Dictyostelium discoideum
Source: Gene Ontology annotations
Aspect: molecular function
Evidence codes: IBA biological aspect of ancestor; ISS sequence or structural similarity

Binding to a DNA sequence that is part of the core promoter of a RNA polymerase II-transcribed gene.

Genes annotated directly (2):
- gtf2a1 (transcription factor IIA, large chain): enables, IBA
- gtf2b (transcription initiation factor IIB): enables, ISS

Identifier: GO:0000979
Parent terms: is a RNA polymerase II transcription regulatory region sequence-specific DNA binding; is a core promoter sequence-specific DNA binding
